Transcription factor: POU5F2 (POU domain class 5, transcription factor 2)
Species: Homo sapiens
Database: ChEA3 tissue library, brain
Content: genes co-expressed with the factor in samples of this tissue

Co-expressed genes (300):
HTN1, LDHAL6CP, RP11-528M18.3, CFAP69, TRAPPC3L, TIGD1, FMO10P, RP11-158I3.1, DELEC1, NXNL2, PARP15, KCNE4, ARHGAP15, ATP10B, AKR1B15, RDH16, ZC3H11D, AP002962.1, RP11-749H20.3, AC008072.1, TECRL, TEX35, CYSLTR1, POTEC, FRK,
RP11-153M7.3, GADL1, EPPIN, XAF1, SLFN12L, SPATA6L, KLRD1, TCAF2, KYNU, TMEM182, AGRP, CLN5, LINC02898, TPH2, TMEM212, HTN3, ASTN2, HTRA4, TOGARAM2, GALR1, REXO1L1P, ZNF471, ASB3, RP3-422G23.3, MIPOL1,
ACSM2B, ALPK1, SLC35F1, ACSM2A, RP11-307A17.2, FCRL5, ABCC9, ERVW-1, C4BPB, FAM241A, ABO, DYNAP, LCLAT1, RP11-536C10.3, FBXO15, RP11-484L7.2, CCDC122, TLK1, SRSF6, WDPCP, MORC4, ANKLE1, SHISA9, BAZ2B, EYS,
ADAM32, RPAP2, AL023806.1, IGFL4, MAPKAPK5P1, ABCA9, TFPI, ORC4, ETNK1, ANKRD10, FMO5, ZSCAN30, MYLK3, CTCFL, HSD17B2, MCTP2, FSIP2, ZNF638, IGDCC4, ASB4, CCDC125, EFCAB3, ACOT11, MCOLN3, SULT1B1,
RP1-76C18.1, CAPS2, CSNK1A1, RP11-453N18.1, INTU, OPHN1, TCF23, GCSAML, ZNF292, SLC22A25, NOPCHAP1, KIR3DX1, OLA1P3, C6orf62, PDE6A, APOL4, RP11-455G16.1, SPTLC3, ADH4, CTD-2554C21.2, OPRM1, PUS7L, SLC30A2, SFT2D2, ADGRE2,
CHD9, CCDC66, IYD, REV3L, AASS, PON2, SHPRH, TPTEP1, RP11-526A4.1, CYSLTR2, UGGT2, UGT1A1, GBP4, ARID2, EFCAB6, PATE4, WTAP, NPAP1, THUMPD1, PCDHA4, CCL28, CFLAR, REL, ODF2L, NHSL1,
TMEM33, GABPB2, RP5-1000K24.2, OR4A14P, ANKRD20A19P, SCART1, RASEF, NIBAN3, TNFRSF9, RP11-124L9.2, CFAP54, RP11-157L3.11, ANKRD36C, TTC34, MARCKS, C1orf56, WTIP, PCMTD2, SNRPGP10, CYB5R4, TMEM236, FAM228B, SOX4, EIF4E, ARID1B,
ZNF286A, PRDM7, ANKRD36BP2, RGPD5, RPS4XP5, SGK3, CYB5R5, ZNF562, SLC5A1, FAM47E, SZT2, TMEM45A, CA5B, SULT1C5P, HCAR1, HELB, SHISAL2A, ZNF670-ZNF695, N4BP2L2, CCDC169, TCF4, RP11-568K15.1, GTF2IP7, REDIC1, TNRC6B,
FYB2, MRPL42, CCDC90B, PPP1CB, LECT2, ABCA6, ADRB3, MDM4, CRACR2A, SLC14A2, PPIP5K2, LHFPL5, POGZ, SREK1, F2RL3, BLOC1S6, B4GALNT2, WHAMMP3, PGBD2, KANSL1L, ZNF812P, RP4-635E18.9, PDS5B, KCNK6, CCDC30,
ZNF224, CSPG4P12, SERPINA10, TBC1D8B, ATP9B, PPP1R12A, IQCF3, CYP3A5, PKD1L2, C4orf36, MPV17L, GSG1, RP11-386I23.1, CPN2, TBC1D32, TMEM232, PCMTD1, PABPC1P11, RP11-74M13.4, KCNE1, EFHC1, CCDC38, RP11-203I2.2, CLEC4E, NOS1,
TMC2, PHC3, MX2, TAC4, ADGRF1, GOLGA2P11, ARL17B, INTS6, SAR1A, RSPRY1, DNAJC10, ARID4A, RP11-460G11.2, RP11-286N22.8, IKZF3, ANKRD36, AMD1P4, MYOM3, KPNA5, POLR2J3, UTS2B, MEIOC, IAH1, GGT6, SHC4,
PTEN, KLF8, C8orf34, CRLF3, KCNV1, SPDYE16, HDAC9, ADAMTSL3, CTC-281F24.3, C2orf81, PTBP2, ASPA, BMS1P1, DPYSL2, SIGLEC10, LYL1, HNRNPH1, VNN3P, UGT1A7, MMS22L, ABCA1, GLB1L3, SEC14L6, NPIPA7, ZNF37A
